Gene list: hsa-miR-1295a
Species: Homo sapiens
Database: Harmonizome dataset MiRTarBase microRNA Targets
Description: microRNA 1295a. microRNAs (miRNAs) are short (20-24 nt) non-coding RNAs that are involved in post-transcriptional regulation of gene expression in multicellular organisms by affecting both the stability and translation of mRNAs. miRNAs are transcribed by RNA polymerase II as part of capped and polyadenylated primary transcripts (pri-miRNAs) that can be either protein-coding or non-coding. The primary transcript is cleaved by the Drosha ribonuclease III enzyme to produce an approximately 70-nt stem-loop precursor miRNA (pre-miRNA), which is further cleaved by the cytoplasmic Dicer ribonuclease to generate the mature miRNA and antisense miRNA star (miRNA*) products. The mature miRNA is incorporated into a RNA-induced silencing complex (RISC), which recognizes target mRNAs through imperfect base pairing with the miRNA and most commonly results in translational inhibition or destabilization of the target mRNA. The RefSeq represents the predicted microRNA stem-loop. [provided by RefSeq, Sep 2009] (NCBI Entrez Gene Database, 100302178)
Link: http://mirtarbase.mbc.nctu.edu.tw/php/detail.php?mirtid=MIRT035901
Set type: microRNA
Association: target gene-microRNA associations from low-throughput or high-throughput microRNA targeting studies
Measurement: association by data aggregation

Genes (2):
PABPC1 ACTB
